MEF2A (myocyte enhancer factor 2A)
Homo sapiens, ChIP-Atlas target genes

Method: ChIP-seq peaks within 1 kb of the transcription start site, averaged over public experiments; at most 1,000 genes are listed

Genes ranked by mean peak score (1000):
DEPP1, JUN, MTRNR2L2, DNAJB2, MEF2A, CCDC59, ANKRD40, NPAS4, NR4A1, MTRNR2L8, KLF6, FCRLA, ATF3, OXR1, EFR3A, VWA7, SUN1, KLF11, CCNL1, XKR7, IQSEC3, BZW2, PNRC1, YWHAH, DUSP8,
TMED1, PRELID3A, WDR74, CLDN12, PPP1R15A, TLR5, CYTH1, RHOB, TRAPPC2, OFD1, RGPD2, RGPD1, HDAC5, DUSP16, SIRT4, MEF2C, HDAC9, KLF7, SYT11, GON4L, RHEB, SDE2, HSPB1, MEF2D, HMGA1,
FOXP1, LOC645177, LINC02909, ACSL1, MAP1LC3B2, ZBED5, CELSR3, RAPGEF6, TRAF3IP3, YJU2B, YARS1, CALHM5, ATP8B2, HSP90AB1, NME1-NME2, NME1, RAD51AP2, CCL3, NFX1, SSBP1, BTRC, HTR5A, POLDIP3, PEX3, ADAT2,
LMNA, PICALM, ABCD2, ZC3H4, MYBPHL, RASGRP3, FSD2, MTRNR2L9, CCNB1IP1, PTPRH, GLRA1, SMCO1, SEPTIN5, RPS7, MYO18B, RPAIN, NUP88, HBD, MAP3K7CL, PRIM2, WASHC2C, LY9, FLI1, TCTA, RHOA,
L1CAM, DRAP1, C11orf68, MED23, A2M, SMG8, RGS3, ST7, POLR2J3, SPHK1, STX16, IPO4, H4C12, LAT2, ZFAND5, TOP3B, BCAR1, TXLNB, DNAJB4, ABCB4, SNAP25, LZTS2, SF3B6, FAM228B, SP2,
LYPLA2, C12orf57, INTS12, GSTCD, RAB37, SLC39A3, ITGBL1, BMPR1A, TOR1AIP1, GP1BB, CPLX2, GEMIN7, PLEKHG1, UBALD2, COMMD2, USP30, TLDC2, RBM28, SLC39A14, DRG2, MAD2L1BP, SERPINB7, SH3BP4, ADGRD1, RBBP5,
NUF2, CAND2, ERRFI1, CCL3L3, CCL3L1, MTIF2, GTF3C3, CKB, GTPBP2, SF3A3, GBA1, CILP, TRIP4, GTF2H2, KANSL3, PSMD3, SSBP2, SCAND1, ZNF296, STX18, C11orf24, NDUFS3, KBTBD4, DACT3, STYXL1,
NEURL2, CTSA, H4C3, RHOT2, TNFRSF17, NPIPB2, PRMT5, ANK1, GTF2H2C_2, NDUFS7, TTI2, H4C11, DGKD, WASHC2A, POLR3E, PSMF1, SMIM30, UTRN, EIF2D, STAR, RMND1, DCPH1, TRAF6, TMEM101, RAG1,
LMO7, RHOBTB1, EXOC3L4, MRPS18C, HELQ, H4C15, H4C14, TOMM40, MYLK3, DSTYK, DMAP1, SMARCD2, G6PC3, MTF2, YIPF2, TIMM29, PAFAH2, EPHA10, SPAG5, CDK5RAP1, WDR36, ZCCHC4, DPY19L4, NUDT5, CDC123,
SLC39A13, MRPL44, C5orf15, DDN, TMEM242, XTBD1, MADD, VPS33A, NSMCE3, ATL2, MRPL1, DUS1L, DENND4A, RGL2, MRPL40, HIRA, DHX8, CTNNB1, SPINK4, SCRT1, MRPS23, UQCC6, DIAPH1, BARHL1, AURKAIP1,
TSFM, COX16, CHGB, SRRM3, ZPBP2, RPS20, ZBTB40, IFT56, TSR3, GNPTG, SBNO1, BMS1, TACO1, ATR, DCAF10, CNOT10, H4C4, SLX9, GTF2H2C, SLC24A1, INTS14, PCNP, STAT3, NDUFAF1, PTPRO,
ZBTB45, HEXA, USPL1, PPP6R1, HMGB1, ZMPSTE24, LRRC37A3, TBL3, LAMP1, FRA10AC1, SLC41A1, SLC33A1, UTP3, HSD11B1, KIF13A, DCP1A, UCKL1, SCRIB, H2BC5, H4C5, SELENOH, MRPS31, ZNF165, ADCK5, SNAP47,
NUP107, JMJD4, ZNF24, DMPK, RPL11, RIPOR2, SPTB, KLHL18, KIF9, CTSC, UPF2, TATDN3, NSL1, SYNPO2L, PRRG2, NOSIP, SMG6, NEK6, CCSER2, PTPRC, AARS2, MRAS, WDR24, SEC13, POLR2J,
MRPL38, TOB2, NFE2L2, ZNF85, ABLIM1, KMO, ALG10, NCBP3, INO80C, DDX18, DUSP13B, TBL1X, LRRC59, CPSF1, ATXN2L, ZNF669, R3HCC1, MS4A1, GALK2, DAG1, CTU1, COPS2, NUP54, CFAP418, ANXA6,
KLHL20, MKRN2OS, IL4I1, DCLRE1B, CFLAR, AP4B1, ZNF398, SAR1B, ZBTB4, POLR2A, NCOA7, S100PBP, DPP9, TAF1C, STX4, ST6GALNAC4, CBX5, CALM1, REPS1, POLR2C, ZER1, ZC3H10, DNAJC11, COMMD4, MDM2,
SPRY2, DDAH1, CD36, C19orf53, COPS7B, COPS4, CCDC88A, NAMPT, DHRS3, USP36, TIGD1, EIF4E2, FNBP4, CCAR2, ZNF436, ILF2, MRPL21, IGHMBP2, ADPRS, TAS2R13, MRPL58, GHDC, PSMC3IP, PAK1IP1, NR1H3,
C6orf52, ACP2, VGF, SH3GL1, AP4E1, ATP2C1, TRMT2A, RANBP1, EIF1AD, BANF1, RPL37, VPS72, SNX17, EIF2B4, WASHC5, NSMCE2, DZIP1L, MITD1, AQR, AAR2, ARL8B, AP3S2, GRAP2, MST1, CLTC,
EDC4, COPS8, TMEM259, EIF3F, CNKSR3, ASPH, KAT5, FANCD2, AMOTL2, TBC1D13, KDM1A, KLF2, SLX1B, SLX1A, HUS1, BOLA2B, BOLA2, PRICKLE4, FRS3, HEATR5A, HPCA, RC3H1, INTS1, BOLA2-SMG1P6, TMEM117,
PMCH, MRPL3, TEX2, RBSN, IFT38, PSMA6, KCTD5, CDK12, STING1, CDK14, CHD1L, SCNM1, LYSMD1, KLHL12, TUT1, PTH2, GFY, NSFL1C, FRG1, TRMO, NREP, SRFBP1, TMEM41A, SPNS1, STAT1,
SLC25A21, INO80B, LZTFL1, CAMTA1, CCDC28A, SLC35A3, FAM227B, DTWD1, ZNF425, TSSC4, SST, NDUFB7, SPATA2, RPL38, NCOA3, DDX1, TMEM222, SH3BGR, PRRT2, PDCL3, PARP1, NAV1, ASB2, TMEM181, TPK1,
RBM17, H4C8, CCNC, PPP1R16B, NFKBIA, RABGGTA, LTA4H, FMNL3, SEC14L1, SP9, H2AC19, H2AC18, PLEKHM3, CXXC1, MATR3, FH, TMA16, PNOC, NTSR2, OPA1, H1-4, CAB39, NOC4L, DDX51, FHL1,
RRP15, AHCY, IDH2, HNRNPA1L2, COMMD9, RBM34, AFF3, LSP1, UBE2F, ZSCAN12, SNRPB2, POLR3B, PIGL, NFAT5, TBPL1, BRF2, RRP12, METTL9, NUP214, ALG10B, S100A7A, SEMA4B, INTS5, C17orf75, SRSF7,
SLC17A5, GARS1, SPRYD4, SDHAF3, RPS3A, MAZ, NOB1, CCL5, EIF1B, UBXN6, ADPRHL1, SMIM8, BANK1, MRPL53, TXNIP, COMMD1, MTERF1, SPHK2, RPL18, RBM47, MAFA, CLEC7A, TXNDC17, POLG2, KIAA0753,
CRBN, U2SURP, NOL7, RPL12, LRSAM1, GORASP2, CWC25, NAGPA, SPOP, SNRPB, SLC2A4, ART1, PHB2, PCOTH, MIPEP, CNPY3, TOR1A, RPS8, MRPS30, SLC44A1, ITPR1, PAM, MRPL12, MARCHF8, LHFPL5,
VPS13D, C2orf81, RPL27, ARHGDIB, DENR, PLA2G12A, RPS15, POR, CCDC107, PLEC, DYRK1A, OR52A1, NFKBIZ, FUS, BLOC1S1, UGGT1, TRUB2, MAN2C1, COQ4, RAB5IF, HMGN4, PCNA, VIRMA, SCAF11, KIF22,
TSEN15, TLE4, SLC35B1, CHAF1A, FOXJ3, ZNF609, SCGN, GFM1, CDK11A, POLG, KDM3A, EPRS1, SMG5, PCID2, NR1H2, LARP1, DYRK1B, CUL4A, ATP5MC2, SHLD1, SH3TC2, RPL29, MRPS33, ARK2N, TEFM,
NOL11, MNAT1, LSG1, RANBP2, NXF1, MRPL24, IRF9, HJV, GNAI2, PRPF18, PARP2, NIBAN3, MRPS15, DUSP6, DENND4B, TVP23B, MTRNR2L1, CRKL, SUGCT, MPLKIP, AMPD3, UBFD1, MDC1, EARS2, SUMF1,
SSNA1, CPA4, ANAPC2, TMEM167B, STAM2, ITGAV, DDX41, GOSR1, RPS12, CIPC, BNIP1, FGR, MRPS14, ZSCAN25, TFIP11, E2F3, CPPED1, ZNF3, TRMT61B, TFRC, KAT6A, CDV3, TIPARP, MRPL39, IFIT1,
ZNF76, TRIM38, CLUH, RAB11A, SNRPC, RTTN, OTUD7B, MFF, KMT2C, DHX16, TSTD2, NUTM1, NOP10, NCBP1, SPATA4, IL17A, CCT4, TNFSF14, TSPYL1, SLC45A4, DSE, KIF15, KIAA1143, GET4, CDC73,
H2BC8, H2AC8, ATP5MF-PTCD1, ATP5MF, PLEKHG4, KLLN, ZNF8, H1-2, CSTF1, AURKA, ARHGEF7, ZNF106, WHR1, PRKAB2, MOB4, DXO, CAPS2, BAX, HINT3, LAMP3, GABPA, EVI5, DDX5, FAM149B1, ECD,
ALKBH2, AKR1B1, UNC80, TMEM131, PSMD9, JUNB, HPD, ANAPC11, ALYREF, PSMD11, SESN1, RAB18, HARS2, HARS1, C2CD5, UQCC4, TOB1, RBFOX2, SEPTIN9, FAM3C, TOMM22, HEMGN, DHX33, CYBA, SH2B1,
PRKCE, RANBP3, KNL1, PPP4R3B, PIK3R1, KRR1, GRPEL2, ARSB, WDR43, UBE2Q1, SKIC2, RPLP1, NELFE, FCER2, MAPK8IP2, COIL, C3orf86P, SEZ6L2, RPL8, ASPHD1, SURF6, RAD54L2, MED18, CYREN, CLIC1,
HEXIM1, FAM110A, CSTPP1, BIRC3, ZCCHC3, VARS1, SLC16A13, ASB6, SCRT2, RIN1, MED15, C6orf89, SLC35E2A, RABEP2, CLK3, MYO18A, DHRS13, AP2S1, AMBRA1, TAB1, SMG9, PDCD1, ADPGK, TXNDC9, TPM4,
EIF5B, KDM3B, GPN1, CD28, CCDC121, AP5Z1, PPARD, DDX19A, MAP3K11, ZNF579, ASB15, DYNLT2, RETSAT, NOL10, IQSEC1, FAM53C, ERMARD, CDC25C, ALKBH3, PSMA1, NDUFA12, LUC7L2, FMC1-LUC7L2, ACADM, WEE1,
PRDX1, TMEM18, SECISBP2L, RPS6, CDIPT, TM2D1, ISG15, CYB5R4, ZNFX1, NRL, NDUFC2-KCTD14, NDUFC2, CSRNP2, PPIL3, NIF3L1, MYOZ2, SMN2, SMN1, NDUFAF6, LNP1, H4C2, EXOC2, AP2B1, METTL5, C1orf54,
BOD1L1, NIP7, COG8, TDRD7, RGS1, PDCD6, TRIB3, TRAK2, STRADB, PER1, KIAA0319, EIF4A3, TP63, TNRC6B, SIPA1L1, E2F4, ZFPL1, TMEM208, PSMD6, PIAS1, NTAN1, FBXL9P, HLA-DMB, GPR55, EEF2K,
CDCA5, PSMG3, EIF4E, DCAF11, THUMPD1, RABGAP1L, DDR2, ABCA3, STMP1, NOC3L, SAMD4A, PTPRN, COPS7A, SLMAP, RUNX1, RPL10A, PCIF1, NMNAT1, LZIC, AMDHD2, TINF2, SLC2A5, RTEL1, PRAME, NOLC1,
KCNN2, FGF1, SNX18, NHLRC1, SEC22B, SACM1L, POLR1H, GNE, EIF2B5, CFAP298-TCP10L, CFAP298, ZC3H6, RAD9A, PALLD, NAA20, CYP20A1, SLC25A3, SLC60A2, ACBD4, RPS3, MTRNR2L6, DPH7, CDK5RAP3, ARID3B, LDAH,
FMO4, DNM2, DDX46, ZNF785, MTRNR2L10, MOG, TRIAP1, MTPN, LUZP6, GFI1, FZD1, WDR70, RPL31, LIMS1, COA1, TSN, TNFAIP8, USO1, MAPK8IP3, KLHL6, ATG101, ADNP, ZKSCAN4, MRPS10, LNPEP,
SLC36A1, ASPSCR1, NUDT13, MED16, HSDL2, PPP4R3A, MCUB, CCDC86, RFXANK, MYC, BORCS8, TPD52L2, TSPAN10, PAXBP1, NPLOC4, CHCHD5, SNRPE, MAF1, HIKESHI, POFUT3, CMTM6, CCDC174, YJU2, TCF4, PCBD2
